# GO0047485 protein n terminus binding

Organism: Rattus norvegicus
Source: miEAA, miRWalk GO mature

microRNAs (22):
- rno-miR-29b-3p
- rno-miR-30a-5p
- rno-miR-497-5p
- rno-miR-132-3p
- rno-miR-30c-5p
- rno-miR-146a-5p
- rno-miR-30b-5p
- rno-miR-26b-5p
- rno-miR-293-5p
- rno-miR-298-5p
- rno-miR-128-3p
- rno-miR-1-3p
- rno-miR-24-3p
- rno-miR-543-5p
- rno-miR-21-5p
- rno-miR-290
- rno-miR-23a-3p
- rno-miR-29a-3p
- rno-miR-338-3p
- rno-miR-29c-3p
- rno-miR-30e-5p
- rno-miR-30d-5p
